639V
Homo sapiens, Harmonizome dataset CCLE Cell Line Gene Expression Profiles

disease: carcinoma, transitional cell (Cell Line Ontology, CLO_0001448)

Set type: cell line
Association: gene-cell line associations by differential expression of gene across cell lines
Measurement: gene expression by microarray

High expression (293):
PRKAR2A, PIANP, SAMD1, ACTR8, TROAP, PTPN11, MYBBP1A, TOMM34, LARS2, OXCT1, ZFR, PPM1G, STIMATE, NOL10, PRKACA, TUBA1C, DHX30, SSRP1, RRP9, BMS1, PNPT1, MTA2, ASIC5, GNL3, NUP155,
RTCB, H2AX, TOMM22, RANGAP1, SMR3B, CSN1S1, CRACR2A, CDC20, SCN8A, EIF2B4, ARPC4, FOXM1, POMGNT2, KIF5B, PHLPP2, SPINK6, PPP4R2, ATRIP, PAFAH1B2, LMNB2, MON1A, ADISSP, TENT4A, FASTKD5, ODAD2,
UBP1, PCDH15, DHX57, EXOG, BRD9, NCKIPSD, CCDC85C, WDR70, RIMOC1, SPOPL, MBD3, CERS1, MTMR12, QRICH1, FOXR1, CAPSL, UBE2C, GCAT, POLR3H, NXF1, PES1, MED16, MAGEB18, TARS1, LINC00485,
G3BP1, UQCRC1, WDR6, TCOF1, CBL, GPR3, PRPF8, GTSE1, MMP25, NUP50, CWF19L1, CDH9, HACL1, NPY, CFAP36, PICSAR, CNOT10, ODC1, DDRGK1, RBM15, ZW10, CAMK1, FAM186B, KCTD17, WRAP53,
CENPB, UQCC5, KHSRP, BMP10, ZNF483, RPP14, GML, C5orf22, IFRD2, ALOX12, DNAJC21, NDUFA9, RNF26, POLR2F, RRP7A, PITPNB, WDR35, L3MBTL2, OTULIN, ST7L, DYNC2H1, LINC00852, CARM1, BLTP2, TEAD4,
KRT27, FAM216B, PSME3, ELP6, KPNA1, ARCN1, MRPS26, KIF20A, PDCD6IP, NDUFS6, FKBP4, MED10, SMARCC1, CENPA, PTBP1, YWHAH, EMC6, TRAPPC4, SAMD4B, KIF4A, CKAP5, RUVBL2, FRZB, SFMBT1, MED12L,
MRPL2, TAF1L, CDC37, CLSPN, LOC100505727, ARIH2, PPBPP2, TAMM41, SMARCD3, DDB1, DDX18, LRRFIP2, CCDC86, KLHL18, FSD1, CDC20B, NANP, GHRLOS, MLF2, GNA11, PLK1, SLMAP, REEP2, MTRR, GET3,
FASTKD3, VENTXP1, PPP2R5D, RAF1, AHCY, GBX2, GTF2F1, XRN2, LINC02381, TNFSF18, ARL9, TPX2, SACK1D, HNRNPM, GTPBP1, ESM1, ADSL, CLPB, COL2A1, AP3D1, TOB2, HYLS1, AATF, PSME4, KIF2C,
NAGA, MRPS30, RANBP1, CEP72, DEFB129, UBE4A, MC4R, ARF3, POLR2E, SMO, GALNT16, PRR23E, TTL, KIF1C, SAFB, SGTA, OR2B3, MICU1, ZBTB35, POP1, MRPL36, DDX21, MUC7, LRRC74A, LHX4,
EXOSC7, RRM2, ALKBH5, DDX1, LRRC34, PTPRS, HYAL2, CCDC88A, LRRC61, NOP2, MYH13, ADARB1, PALS1, EIF6, DEAF1, ARHGAP11A, ZNF343, USP13, CSE1L, SF3A1, ACTR1A, SCAP, TLX2, FARSA, OXNAD1,
APEH, BANF1, DGCR5, MS4A5, SKP2, SNRPB, IL7R, SYPL2, CD320, PHRF1, ELAC2, NCAPD3, CBFB, HARS1, MRPL4, USP4, RAD54L2, BCORL1, LOC100507033, STK35, GCDH, STIP1, WDR46, NRDC, RBPMS2,
DRG1, DLD, MIRLET7BHG, FGD1, ULBP3, IP6K2, TOP3A, KRTAP9-9, KERA, KRTAP3-2, SUPV3L1, POFUT1, ALDH18A1, ACLY, POC1A, AP2A2, SCARF2, UBOX5

Low expression (224):
APPBP2, VSIG2, CHMP5, DPPA2, JPH4, ZNF541, TM2D1, FAM238C, KCNE1, SRP9, SPACA4, LILRA3, SOCS1, SCARF1, ANKRA2, ADAM2, SNCAIP, ATP6V1G1, TANK, GALNT9, WWOX, GZMM, MORN1, SPMIP8, LRATD2,
MAPK10, AACSP1, CLTC, MTHFR, PRSS33, PDYN, KRT75, NAGLU, TMEM69, CAPNS2, MINK1, TBATA, PRR34, FMO6P, CD300A, LOC284798, TTLL11, KRT6B, HYAL4, BMF, ZNF778, TEKTL1, CCDC60, TRIM42, TECTA,
LOC100507156, DNAAF1, ATP5PF, CCDC40, TNFRSF18, MYO1G, CETN3, CIMAP1D, FCN1, PDE2A, XIRP2, LPAR3, LOC286149, CCL13, MUC5B, MYADML2, FAM221B, LINC00029, LENG9, HBB, TMEM212, CALR3, LMO3, PYROXD1, ITGAM,
INPP5D, ANGPT4, CHRNA2, LOC100506851, LINC00482, CRH, SOX30, GPR101, OR7C2, RGS9, LOC100507487, MT3, TBXAS1, PAX5, PTRH2, LTC4S, KCNC2, SLC22A24, HLA-DPB1, OR10J1, FBXL21P, FAM47C, PPIEL, LCE3D, LOC388780,
TTC22, IBTK, CACNG5, CASP5, PARM1, LGALS8-AS1, BMX, MKRN7P, AEBP1, IGSF6, TMEM176A, TRAPPC13, ILDR1, SEPTIN9, LOC100507616, PHOX2A, SEC16B, OSTC, MSH6, RSL24D1, KCTD18, MAPDA, KNCN, ABTB1, FLJ40288,
FAM187B, P4HA3, RSPH4A, IL17F, HAPLN2, IVL, VWA3A, GORAB, FES, GRIN3A, TMA16, AQP2, TGM7, CACNA1S, GPC3, OTX2-AS1, NIT1, SFT2D3, ODR4, IGLON5, PRSS3P2, KIF25, RASA1, DCD, S100A9,
HBP1, LOC284561, DNAH12, GTSF1L, MBIP, IRF4, PLCB2, BMP7, ZG16B, IL17A, SELENOF, WDR64, TREM1, GIMAP1, LOC100131496, LOC441601, HERPUD1, MYH7B, HLA-DRA, SNCG, GLT1D1, ANGPTL6, TBC1D10C, CCDC57, SACK1E,
ATP10B, C1D, EIF2AK3, BICDL2, UNC50, KRIT1, SORCS2, SLC22A23, LINC01599, OPCML, ADGRB1, NTF3, LTAP1, GJB4, CDRT15L2, GOLT1A, LOC100507419, TNP2, TMSB4Y, STMN4, CHRNA4, FAM169BP, NECTIN4, SNX19, EMX1,
CD37, FBP2, CD3E, ITGAD, EPHA8, LMO1, HTRA3, AGAP2, TMC1, YIPF4, LOXHD1, IL36A, RHCE, LOC100506675, OR1C1, SELE, SNCB, FAM162B, ASPA, CPPED1, CSF1, LBP, MUC3A, DNAJB14
